Organism: Homo sapiens
Source: ChEA3 tissue library, innate immunity
Content: genes co-expressed with the factor in samples of this tissue

Co-expressed genes (300):
PHF6, SIKE1, ZNF678, CTDSPL2, TCEA1, RBM12B, KIF5B, OPA1, ANKIB1, PCMTD1, TAF1, TMOD3, CHD6, GLG1, CPLANE1, TRMT11, HACE1, C11orf58, RAB6A, STAM2, MSH6, BNIP3L, PCNX4, ZNF737, URI1,
PCYOX1, PMS2, TPR, RAB11A, AKAP9, ZNF714, CEP290, ACBD5, CLASP1, TMEM106B, DDX6, IFT80, MAN1A2, ZNF43, SSX2IP, PDHB, MATR3, TRIM44, CSDE1, ARHGAP5, PDCL, DNAJC24, ZNF260, ZNF713, PARG,
ZNF84, BLTP1, TRAK2, NIPSNAP1, PMS1, ZNF558, RAB23, MRPL19, SNAPC3, POMK, SPAST, PDS5B, LANCL1, EPDR1, FER, CUL4B, RSBN1, SEPTIN7, ZNF181, TSLIG2, PHF3, BDP1, ANKRD26, FBXO21, USP47,
ZFP30, DDHD2, RFC1, JRKL, HLTF, DCAF16, CASP8AP2, RP11-196G11.1, ZNF772, KLHL9, TMEM64, EXOC5, ZNF292, PHIP, WDR44, APC, CFAP298, GALNT11, BBX, ZNF441, HACD3, RAB33B, TBL1XR1, CEP89, CAAP1,
WDR41, RNF20, ZFP14, ZNF148, ZC3H14, G3BP2, ALMS1, DLG1, L3MBTL1, TTBK2, CFAP97, ZMYM4, KIF27, ZC3H6, CA10, SP4, ZNF154, TP53BP1, SENP6, ARB2A, CEP97, DENND5B, MIB1, NRSN2, TRIM37,
BTRC, LARS1, TASOR, SCRN3, SEC23A, HNRNPK, ZDHHC21, NF1, LNPK, SET, RANBP6, ETAA1, CCDC177, SLC12A2, UFM1, PRKAR2B, OGA, DYNC1LI2, CSNK1G3, RBM5, ZNF606, PIK3R1, EFCAB7, STRBP, ZNF644,
SBF2, NSD3, MTMR4, FAM169A, CETN3, RPRD1A, ZNF12, DOP1A, CCP110, ATL1, NUCKS1, APPBP2, MYO9A, STAU2, TSPAN12, ARL10, ZFR, TAOK1, ZNF607, UBE3A, TET1, ATRX, AASDHPPT, ANKMY2, ZNF253,
SLC39A10, ASCC1, ZNF451, CEP57, ZKSCAN1, DHX40, CCDC191, RAD17, ZNHIT6, NR2C2, ZC2HC1A, RALGPS2, ALKBH8, PLEKHA8, ZNF334, GOPC, ATP2B4, E2F5, DIPK2A, CKAP5, ADD1, CLCN3, ZFP90, TNRC6B, PJA2,
ZRANB1, SPAG16, ANKRD50, SUCLA2, CSNK2A1, APPL1, KLHL42, RP4-613B23.5, SOX6, ATP8A1, COPG2, SPATA6, SETD2, ZMYM2, DENR, GAB1, NKAPD1, CREB1, SENP2, SMC3, RBMX, GPAM, ERBIN, OBI1, MOK,
DOCK7, KDM3B, MCAM, UACA, ZYG11B, ZNF354C, TTC3, MIGA1, MAPK8, CASD1, MBTD1, AZIN1, GOLM2, SOX4, ARPP19, FBXO45, GOLGB1, KIFAP3, TOP2B, SMARCAD1, DZIP3, AGPAT5, ARHGEF9, PLEKHG1, CRACD,
CANX, KATNAL1, ZSCAN29, SETBP1, DMD, HNRNPR, ZDBF2, CLASP2, SMARCA5, RCN2, ZNF638, KLHL20, BOD1L1, TNKS, TMEM170A, ADAM22, XPR1, RP11-33B1.1, KLF12, PPM1B, TTC17, ZNF286A, ZNF770, IMPACT, LRRCC1,
PRKCI, MBD5, CLNS1A, NEK1, ZNF532, TNPO1, BBS2, SLF2, HCN3, CHD8, ERC1, CBX5, HBS1L, EIF4B, ZMYND11, ZNF25, FBXW11, FAT3, SLITRK2, SUDS3, NBAS, DPY19L4, SLC1A3, RP11-382A20.3, ZNF675

Transcription factor: ZNF254 (zinc finger protein 254)
